# sudden infant death syndrome

Organism: Rattus norvegicus
Source: Alliance of Genome Resources disease annotations
Evidence codes: IEA electronic annotation

A syndrome that is characterized by the sudden death of an infant that is not predicted by medical history and remains unexplained after a thorough forensic autopsy and detailed death scene investigation.

Associated genes (6):
- Scn5a (sodium voltage-gated channel alpha subunit 5): implicated via orthology, IEA based on SCN5A (Hsa)
- Slc6a4 (solute carrier family 6 member 4): implicated via orthology, IEA based on Slc6a4 (Mmu)
- Snta1 (syntrophin, alpha 1): implicated via orthology, IEA based on SNTA1 (Hsa)
- Tspyl1 (TSPY-like 1): implicated via orthology, IEA based on TSPYL1 (Hsa)
- Vegfa (vascular endothelial growth factor A): marker via orthology, IEA based on VEGFA (Hsa)
- Vhl (von Hippel-Lindau tumor suppressor): implicated via orthology, IEA based on Vhl (Mmu)

Identifier: DOID:9007
Synonyms: cot death; cot deaths; crib death; SID; SIDS; sudden death of nonspecific cause in infancy
Parent terms: is a syndrome; is a Infant Death; is a Sudden Death
